# gga-miR-12226-5p

Organism: Gallus gallus
Source: miRDB v6.0
Method: targets predicted by MirTarget, scored from 50 to 100; a score above 80 is most likely real

Predicted targets, score 80 to 90 (3):
DPYSL3, COX5A, MKX
